# normal protein localization to chromatin at gene promoter region

Organism: Schizosaccharomyces pombe
Source: PomBase single-locus phenotype annotations

A cell phenotype in which the localization of a protein to chromatin at one or more specific promoter elements is normal  (i.e. indistinguishable from wild type) during vegetative growth.

Genes whose perturbation gives this phenotype (6):
- clp1 (Cdc14 family protein phosphatase Clp1): clp1-3A (amino_acid_mutation, Not assayed or wild type, Chromatin immunoprecipitation experiment) PMID:21098635
- top1 (DNA topoisomerase I): top1delta (deletion, Chromatin immunoprecipitation experiment) PMID:37956308
- hos2 (class 1 histone deacetylase Hos2): hos2delta (deletion, Chromatin immunoprecipitation experiment) PMID:27538348
- set3 (putative histone H3 lysine methyltransferase Set3): set3-deltaSET (partial_amino_acid_deletion, Not assayed or wild type, Chromatin immunoprecipitation experiment) PMID:27538348
- mbx1 (DNA-binding transcription factor, MADS-box Mbx1): mbx1delta (deletion, Chromatin immunoprecipitation experiment) PMID:21098635
- sep1 (DNA-binding forkhead transcription factor Sep1): sep1delta (deletion, Chromatin immunoprecipitation experiment) PMID:21098635

Identifier: FYPO:0008245
Parent terms: is a normal protein localization to chromatin during vegetative growth
